chemosensory neuron development variant
Caenorhabditis elegans, WormBase phenotype annotations

Any variation in the progression of a chemosensory neuron over time, from initial commitment of the cell to a specific fate, to the fully functional differentiated cell compared to control.

Identifier: WBPhenotype:0000878
Parent terms: is a neuron development variant

Genes whose perturbation gives this phenotype (4):
- ceh-36 (Homeobox protein ceh-36): (allele) WBPaper00044621; (allele) WB:WBVar00249304
- lin-32 (Protein lin-32): (allele) WB:WBVar00144400
- mls-2 (Homeobox protein mls-2): (allele) WB:WBVar00249305
- nmgp-1 (Neuronal Membrane GlycoProtein): (RNAi) WBPaper00062210
